Organism: Homo sapiens
Source: Enrichr library Rummagene signatures
Set type: gene sets mined from supplementary tables of open-access papers
Resource: https://rummagene.com/

Labelled down (11):
- CDK2 (cyclin dependent kinase 2)
- BCAP29 (B cell receptor associated protein 29)
- ABCB7 (ATP binding cassette subfamily B member 7)
- MAP3K4 (mitogen-activated protein kinase kinase kinase 4)
- DNMT1 (DNA methyltransferase 1)
- MRPL11 (mitochondrial ribosomal protein L11)
- WDR75 (WD repeat domain 75)
- GSN (gelsolin)
- PNO1 (partner of NOB1 homolog)
- RCN1 (reticulocalbin 1)
- KANK1 (KN motif and ankyrin repeat domains 1)

Gene set: PMC3145766-pone.0022856.s007.xlsx-Down-reg-overrep-bp-BINGO-Unnamed 9
Study: PMC3145766
